PLXND1
Homo sapiens, miEAA, NPInter mature

microRNAs (14):
hsa-miR-320d, hsa-miR-4322, hsa-miR-3529-5p, hsa-miR-378b, hsa-miR-27b-3p, hsa-miR-125b-5p, hsa-miR-654-3p, hsa-miR-4429, hsa-miR-320c, hsa-miR-338-3p, hsa-miR-330-3p, hsa-miR-320b, hsa-miR-541-3p, hsa-miR-379-3p
